Transcription factor: NKX1-2 (NK1 homeobox 2)
Species: Homo sapiens
Database: ChEA3 tissue library, colon
Content: genes co-expressed with the factor in samples of this tissue

Co-expressed genes (300):
MAGEB2 LHX2 SLC10A4 CPA4 ABHD10 AP3S1 RP11-21I4.3 DIRAS1 SULT4A1 PDP1 GABRQ ARL14EPL NALF2 AKAP12 OR51B4 SLC35F3 HBE1 SYTL3 M1AP RASGEF1A KRTAP2-5P POP1 CST6 GTSF1 UNC13A
ONECUT3 ELFN2 RP11-281P11.1 NKX6-1 CHD5 GFY MAGEA2 GPR87 ANKRD40 LMX1B GSTM3P1 HOXC9 TNNT1 SHOX2 CCNE1 SLC27A6 SMN2 NME1 POLR3G LYAR PABIR2 CSAG3 HCN4 MEIOSIN PLAC8L1
GCSH KHSRPP1 AMZ2 RBMXL2 PNPLA5 PPRC1 RP11-108K3.5 B4GALNT1 ERRFI1 SRP68 KRTAP2-4 FBXL16 KCNK13 NT5C3B GPATCH4 RAC3 NKX2-8 PPP1R1C TMEM221 RP11-697H10.1 GABRD EZR EREG RNF182 OTX1
COX6CP1 ANKRD11 HSP90AB1 MAGEA3 CTD-2287O16.3 MCIDAS EXOSC9 NDUFAF8 PDCD11 SETP14 ALYREF AGPAT5 FRMD5 GPAT2 HS3ST1 LHX5 AC026954.6 TYMS CYCSP55 RBP7 TWNK RP11-11A9.1 NPM1P31 LA16C-17H1.3 ANKRD19P
FDXR CTB-79E8.3 RP3-522D1.2 NPM1P2 NLRP2 MRPS23 CCDC137 HEATR6 UTP4 ZIC2 UBE2O FTSJ3 NOC2L AL031664.1 NAT10 AP1S3 RP11-175I6.1 RP11-328L11.1 KCNH3 ACTR5 HS6ST2 TNNI3 CTB-60B18.23 SHISA8 E2F3
PAX2 KCNQ2 GTPBP4 MAGEB17 TOP1 DNAAF3 EME1 TAF9P3 CILP2 CBX1 MTHFD1L PRMT5 PES1 FAM24A AC068134.10 SIX4 WNT10B DCAF1 LLNLF-191C12.1 DCBLD2 CTC-550B14.1 RP11-382A18.3 CPNE7 TSPAN5 HNRNPM
FBXO41 RP1-27O5.3 RGS20 GUCA1B RP1-85D24.1 MKI67 UTP18 KPNB1 TP73 MYH16 GABRG2 TERF2 RAD23B RP1-258N20.3 RECQL4 CCT8 XRCC6 PRRT4 LRFN1 KLK8 RP11-451F20.1 PWWP3B CTU2 ISYNA1 RANP4
SYT3 BCORL1 MTNAP1 SH2D5 OR51AB1P RP11-381E24.1 AC005255.3 CIBAR1 ARHGEF19 EEF1B2P3 COIL KHSRP NPW AATF RTN4RL2 PSMC3IP TECTA BOP1 CFAP46 SMN1 IGF2BP2 RUMY3 CDH22 TXNRD3 ZAR1
PARP2 SNAPC4 KITLG EIF1AD CDT1 RP11-494O16.3 PWP2 PPAN-P2RY11 POLR3D CRLF1 EIF3A STMN3 WNT16 RP11-301G21.1 MKX TLCD5 SSRP1 PABPC1 STIP1 IL12A CYP24A1 SF3B2 RP11-206L10.17 NTSR1 TAS2R6P
MCMBP FAM3C2P RTN4RL1 IRX4 DDX46 NTF4 TAF1A HNRNPD RP11-192C21.1 RP11-490K7.4 NEIL2 SPINDOC LINGO1 GBX1 ARHGAP29 LYG1 NUCLEOLIN GNL2 RP11-110I1.5 LMNB2 TEX36 LAPTM4B ICAM5 SYT1 CCDC124
RRP9 NUP188 CDC6 DKK1 RPA1 RP11-17P16.2 CHAF1A USP39 SAFB BEX2 XAB2 MSLNL PA2G4 CTD-2515C13.1 TFAP2E DHX30 FOSL1 LRIT3 LARGE2 GTPBP3 RP1-200G19.1 KIF18B SLC22A31 WNT3A AC008268.2
CDK2 POM121C ZIC5 PABPC4 RP11-1070A24.1 NOP14 FOXC1 FOXD4 MTERF3 PPP3CA PITX3 MYEOV RP5-1142J19.2 TERT RP11-146F11.2 GOLGA8K CUEDC2 HMGA1 TAFA3 DDX42 PDCD2 RP11-295D4.7 TLX3 BYSL PRPF8
